Organism: Homo sapiens
Source: Enrichr library lncHUB lncRNA Co-Expression
Set type: genes whose expression correlates most with the named gene across public RNA-seq samples
Resource: https://amp.pharm.mssm.edu/lnchub/

Genes (100):
- ODAD1 (outer dynein arm docking complex subunit 1)
- EFCAB6 (EF-hand calcium binding domain 6)
- CCDC39 (coiled-coil domain 39 molecular ruler complex subunit)
- CFAP77 (cilia and flagella associated protein 77)
- CFAP43 (cilia and flagella associated protein 43)
- AK8 (adenylate kinase 8)
- DRC3 (dynein regulatory complex subunit 3)
- DNALI1 (dynein axonemal light intermediate chain 1)
- DNAI7 (dynein axonemal intermediate chain 7)
- OSCP1 (organic solute carrier partner 1)
- CFAP53 (cilia and flagella associated protein 53)
- CFAP263 (cilia and flagella associated protein 263)
- ROPN1L (rhophilin associated tail protein 1 like)
- DYNLRB2 (dynein light chain roadblock-type 2)
- DNAAF8 (dynein axonemal assembly factor 8)
- CFAP65 (cilia and flagella associated protein 65)
- FAM81B (family with sequence similarity 81 member B)
- CFAP206 (cilia and flagella associated protein 206)
- TEKT1 (tektin 1)
- RSPH4A (radial spoke head component 4A)
- DRC2 (dynein regulatory complex subunit 2)
- MDH1B (malate dehydrogenase 1B)
- CFAP46 (cilia and flagella associated protein 46)
- ANKRD45 (ankyrin repeat domain 45)
- IFT70A (intraflagellar transport 70A)
- RIBC1 (RIB43A domain with coiled-coils 1)
- LRRIQ1 (leucine rich repeats and IQ motif containing 1)
- CAPSL (calcyphosine like)
- HYDIN (HYDIN axonemal central pair apparatus protein)
- KLHDC9 (kelch domain containing 9)
- ZBBX (zinc finger B-box domain containing)
- CFAP90 (cilia and flagella associated protein 90)
- LRRC43 (leucine rich repeat containing 43)
- DNAI1 (dynein axonemal intermediate chain 1)
- CLXN (calaxin)
- LIAT1 (ligand of ATE1)
- DNAAF3 (dynein axonemal assembly factor 3)
- SPEF2 (sperm flagellar and cilia associated 2)
- ZNF599 (zinc finger protein 599)
- TCTN2 (tectonic family member 2)
- AK7 (adenylate kinase 7)
- CATIP (ciliogenesis associated TTC17 interacting protein)
- LEKR1 (leucine, glutamate and lysine rich 1)
- ARMC3 (armadillo repeat containing 3)
- ENO4 (enolase 4)
- WDR93 (WD repeat domain 93)
- CFAP91 (cilia and flagella associated protein 91)
- WDR38 (WD repeat domain 38)
- SPMIP6 (sperm microtubule inner protein 6)
- TEKT2 (tektin 2)
- CCDC157 (coiled-coil domain containing 157)
- SAXO2 (stabilizer of axonemal microtubules 2)
- PPIL6 (peptidylprolyl isomerase like 6)
- TSGA10 (testis specific 10)
- C6orf118 (chromosome 6 open reading frame 118)
- CCDC89 (coiled-coil domain containing 89)
- PIERCE1 (piercer of microtubule wall 1)
- C20orf96 (chromosome 20 open reading frame 96)
- RABL2A (RAB, member of RAS oncogene family like 2A)
- LRRC46 (leucine rich repeat containing 46)
- FBXO15 (F-box protein 15)
- TMEM232 (transmembrane protein 232)
- DRC10 (dynein regulatory complex subunit 10)
- EFHB (EF-hand domain family member B)
- MORN2 (MORN repeat containing 2)
- NME5 (NME/NM23 family member 5)
- CIMIP6 (ciliary microtubule inner protein 6)
- EFHC1 (EF-hand domain containing 1)
- DNAI4 (dynein axonemal intermediate chain 4)
- SPEF1 (sperm flagellar and cilia associated 1)
- DRC1 (dynein regulatory complex subunit 1)
- AKAP14 (A-kinase anchoring protein 14)
- CFAP99 (cilia and flagella associated protein 99)
- EFCAB12 (EF-hand calcium binding domain 12)
- NPHP1 (nephrocystin 1)
- CETN2 (centrin 2)
- CFAP107 (cilia and flagella associated protein 107)
- CFAP126 (cilia and flagella associated protein 126)
- SPA17 (sperm autoantigenic protein 17)
- CFAP210 (cilia and flagella associated protein 210)
- NEK11 (NIMA related kinase 11)
- ZMYND12 (zinc finger MYND-type containing 12)
- CFAP57 (cilia and flagella associated protein 57)
- CCDC30 (coiled-coil domain containing 30)
- IFT22 (intraflagellar transport 22)
- FOXJ1 (forkhead box J1)
- SAMD15 (sterile alpha motif domain containing 15)
- DRC7 (dynein regulatory complex subunit 7)
- LZTFL1 (leucine zipper transcription factor like 1)
- ZMYND10 (zinc finger MYND-type containing 10)
- IFT70B (intraflagellar transport 70B)
- DNAAF4 (dynein axonemal assembly factor 4)
- SPATA4 (spermatogenesis associated 4)
- CIMAP3 (ciliary microtubule associated protein 3)
- TMEM231 (transmembrane protein 231)
- SPACA9 (sperm acrosome associated 9)
- RAB36 (RAB36, member RAS oncogene family)
- SPATA17 (spermatogenesis associated 17)
- RSPH1 (radial spoke head component 1)
- CCDC40 (coiled-coil domain 40 molecular ruler complex subunit)

Gene set: CCDC39-AS1
